Organism: Homo sapiens
Source: TransmiR v3, ChIP-seq

Level 1: binding at a predicted promoter (99):
- hsa-let-7i
- hsa-mir-10397
- hsa-mir-11401
- hsa-mir-12122
- hsa-mir-12136
- hsa-mir-1227
- hsa-mir-1229
- hsa-mir-1238
- hsa-mir-1244-1
- hsa-mir-1260b
- hsa-mir-1271
- hsa-mir-1288
- hsa-mir-1289-1
- hsa-mir-129-2
- hsa-mir-1301
- hsa-mir-1302-10
- hsa-mir-1302-2
- hsa-mir-1302-3
- hsa-mir-1303
- hsa-mir-1304
- hsa-mir-1307
- hsa-mir-153-1
- hsa-mir-153-2
- hsa-mir-1538
- hsa-mir-197
- hsa-mir-21
- hsa-mir-2467
- hsa-mir-26a-1
- hsa-mir-28
- hsa-mir-3128
- hsa-mir-3132
- hsa-mir-3133
- hsa-mir-3137
- hsa-mir-3143
- hsa-mir-3180-3
- hsa-mir-3184
- hsa-mir-320e
- hsa-mir-3649
- hsa-mir-3675
- hsa-mir-3678
- hsa-mir-3680-2
- hsa-mir-3913-1
- hsa-mir-3913-2
- hsa-mir-3921
- hsa-mir-3940
- hsa-mir-4304
- hsa-mir-4440
- hsa-mir-4441
- hsa-mir-4444-1
- hsa-mir-4485
- hsa-mir-4522
- hsa-mir-4633
- hsa-mir-4659b
- hsa-mir-4660
- hsa-mir-4678
- hsa-mir-4706
- hsa-mir-4716
- hsa-mir-4728
- hsa-mir-4731
- hsa-mir-4746
- hsa-mir-4751
- hsa-mir-4785
- hsa-mir-4793
- hsa-mir-5192
- hsa-mir-548f-3
- hsa-mir-5687
- hsa-mir-5690
- hsa-mir-5696
- hsa-mir-5707
- hsa-mir-595
- hsa-mir-6073
- hsa-mir-6077
- hsa-mir-617
- hsa-mir-618
- hsa-mir-626
- hsa-mir-632
- hsa-mir-6505
- hsa-mir-670
- hsa-mir-6728
- hsa-mir-6755
- hsa-mir-6772
- hsa-mir-6773
- hsa-mir-6775
- hsa-mir-6787
- hsa-mir-6789
- hsa-mir-6796
- hsa-mir-6805
- hsa-mir-6806
- hsa-mir-6825
- hsa-mir-6835
- hsa-mir-6859-2
- hsa-mir-6872
- hsa-mir-7-3
- hsa-mir-711
- hsa-mir-7114
- hsa-mir-7976
- hsa-mir-8057
- hsa-mir-8075
- hsa-mir-8078

Level 2: binding at a promoter supported by high-throughput data (147):
hsa-let-7a-1, hsa-let-7d, hsa-let-7f-1, hsa-mir-103a-2, hsa-mir-1226, hsa-mir-1236, hsa-mir-1253, hsa-mir-1256, hsa-mir-1273c, hsa-mir-1278, hsa-mir-1287, hsa-mir-1292, hsa-mir-1293, hsa-mir-1296, hsa-mir-1322, hsa-mir-1539, hsa-mir-1825, hsa-mir-1914, hsa-mir-2116, hsa-mir-2277, hsa-mir-2909, hsa-mir-3064, hsa-mir-30b, hsa-mir-30c-1, hsa-mir-30d,
hsa-mir-30e, hsa-mir-3115, hsa-mir-3121, hsa-mir-3136, hsa-mir-3145, hsa-mir-3150a, hsa-mir-3157, hsa-mir-3163, hsa-mir-3177, hsa-mir-3179-1, hsa-mir-3179-4, hsa-mir-3192, hsa-mir-3198-2, hsa-mir-320a, hsa-mir-340, hsa-mir-3614, hsa-mir-3651, hsa-mir-3662, hsa-mir-3680-1, hsa-mir-3912, hsa-mir-3939, hsa-mir-3942, hsa-mir-423, hsa-mir-4263, hsa-mir-4315-1,
hsa-mir-4434, hsa-mir-4438, hsa-mir-4448, hsa-mir-4470, hsa-mir-4503, hsa-mir-4504, hsa-mir-4512, hsa-mir-4515, hsa-mir-4519, hsa-mir-4523, hsa-mir-4639, hsa-mir-4642, hsa-mir-4644, hsa-mir-4651, hsa-mir-4657, hsa-mir-4707, hsa-mir-4720, hsa-mir-4721, hsa-mir-4727, hsa-mir-4771-2, hsa-mir-4774, hsa-mir-4777, hsa-mir-4779, hsa-mir-4782, hsa-mir-4786,
hsa-mir-484, hsa-mir-486-1, hsa-mir-491, hsa-mir-499a, hsa-mir-5000, hsa-mir-5001, hsa-mir-5006, hsa-mir-5009, hsa-mir-5010, hsa-mir-5047, hsa-mir-5089, hsa-mir-5091, hsa-mir-5094, hsa-mir-544b, hsa-mir-548at, hsa-mir-548o-2, hsa-mir-554, hsa-mir-558, hsa-mir-5581, hsa-mir-5582, hsa-mir-562, hsa-mir-564, hsa-mir-5697, hsa-mir-578, hsa-mir-579,
hsa-mir-580, hsa-mir-586, hsa-mir-588, hsa-mir-591, hsa-mir-593, hsa-mir-6070, hsa-mir-6079, hsa-mir-609, hsa-mir-6125, hsa-mir-625, hsa-mir-636, hsa-mir-640, hsa-mir-647, hsa-mir-6506, hsa-mir-6512, hsa-mir-6514, hsa-mir-6516, hsa-mir-6734, hsa-mir-6748, hsa-mir-6752, hsa-mir-6759, hsa-mir-6761, hsa-mir-6770-3, hsa-mir-6780a, hsa-mir-6780b,
hsa-mir-6781, hsa-mir-6783, hsa-mir-6812, hsa-mir-6816, hsa-mir-6837, hsa-mir-6840, hsa-mir-6843, hsa-mir-6844, hsa-mir-6859-1, hsa-mir-6859-3, hsa-mir-6862-1, hsa-mir-6862-2, hsa-mir-6866, hsa-mir-6868, hsa-mir-6869, hsa-mir-7110, hsa-mir-7111, hsa-mir-762, hsa-mir-7704, hsa-mir-7974, hsa-mir-877, hsa-mir-933

Transcription factor: ZBTB38 (zinc finger and BTB domain containing 38)
